# POU2F2

Organism: Homo sapiens
Source: Harmonizome dataset JASPAR Predicted Human Transcription Factor Targets 2025
Set type: transcription factor
Association: target gene-transcription factor associations predicted using known transcription factor binding site motifs
Measurement: association by computational motif search

POU class 2 homeobox 2. The protein encoded by this gene is a homeobox-containing transcription factor of the POU domain family. The encoded protein binds the octamer sequence 5'-ATTTGCAT-3', a common transcription factor binding site in immunoglobulin gene promoters. Several transcript variants encoding different isoforms have been found for this gene. [provided by RefSeq, Oct 2011] (NCBI Entrez Gene Database, 5452)

Genes (2500):
ZNF430, CST8, H3C7, H4C15, CSF2RA, CTSC, H2BC4, SUCNR1, RGS1, TFEC, OR4C6, PPP4R4, OR4F17, AGR2, AKR1C1, DNTT, IGSF6, OR4K14, FTO, NT5C1B-RDH14, DDI2, OR4M2B, OR4K13, FAM47C, COPS5,
ADGRL2, OR8G1, ARID1B, GYPE, OR52B4, PRL, COPS2, FMO4, FGF7, CRISP3, OR10G8, API5, CD200R1, MYRFL, MACIR, EYS, SLC38A1, CRISP1, SFRP4, PRR32, FAM13B, EVI5, ZRANB1, PRCP, OR5K4,
OR4K2, ADAM20, DSCAM, EYA1, TSHB, EIF2S3B, TRIQK, IFNW1, ZIM3, HBB, CSRNP3, TRIM49D2, OR8U1, BTN3A3, OR11H4, OR7E24, USP14, ZNF532, AICDA, TMEM52B, TRIM49, PRR20E, POLR1B, MAGEA8, POSTN,
IL15, KRTAP22-2, WASH8P, XIRP2, HTN1, ARMCX5, OR14A16, SLAMF7, APELA, DMTF1, SERPINI2, OR12D2, ASB4, SLCO1B3-SLCO1B7, SGCG, BPNT1, HADHB, SPINT4, HEPACAM2, GOLGA1, DYNLT5, ANXA10, ADGRL4, WNT16, CD163,
OR51F2, ZBBX, OR5M11, OR4Q3, OR6C70, DCN, OR6P1, ADAMDEC1, KRTAP20-2, HAPLN1, PCDHA2, ABCA10, RGS21, OR2T5, IDS, UMPS, TMLHE, CFH, TMPRSS11D, KCNE2, CRISP2, OTOL1, RRH, NUDT15, POU1F1,
PCDHGB2, BCL11B, CLEC1B, TTC5, ASIC5, OSTN, NLRP4, UBQLNL, CD1E, TUSC3, OR2AK2, ST6GALNAC5, CRYAB, COPG1, TAAR9, GTF2H2C, ARMCX5-GPRASP2, SLCO1B3, KERA, PYDC2, ARHGAP11A-SCG5, OR5K3, CYP3A7-CYP3A51P, PRDX5, SOSTDC1,
SCAF1, PRRC2A, H2AC11, ADNP2, ITGA10, OR5T2, IBSP, PRPSAP2, DTNA, KRT222, FOXR1, SDR42E2, RBM44, SERPINB6, FBN2, RNF146, BCKDHB, BEST3, C8A, GCM1, OR10Z1, DGKB, NEUROD6, CDC16, SERPINB4,
JAM3, FOXR2, KCTD4, OR1J1, OR5H15, OLAH, TAS2R30, STC1, AREG, LRRC9, OR5H6, TGFBR2, HTN3, SSR3, YY2, PI4KB, OR4B1, NDNF, ASMT, ABCA6, CHGA, HTR3B, CYP7A1, PAPOLA, PPP1R42,
SPOCK1, CLRN3, CSTA, PDE4D, TXNIP, ANKRD37, OR4C3, KIAA0408, RPN2, MPZ, PPP1R9A, PRDM9, KCNMB3, STAT1, CCM2, DDR1, SPRR2A, TAAR8, TAS2R39, CBLN2, OR2L3, LDB2, SLC22A10, OPN1MW3, SUMF2,
MRNIP, MRS2, OR2G6, OPRM1, FAM216B, SOAT1, ZFAND6, OR5B17, OR13C5, CCL8, OR10C1, PWWP3B, LIPI, CCDC54, ALG10B, IRF2-DT, OR5D16, BABAM2, NLGN4Y, LIPH, CYP4A22, TCEAL6, STK31, PFKFB2, COLEC10,
SCN2A, COL3A1, DPH2, TTC8, KLRF2, DUT, TEX101, OR8J2, PSMA7, BHLHE41, KPNA2, CDH19, PCDHA5, ESR2, CD1C, ANGPTL5, RTL3, GJB5, PHF11, IFNAR1, FPGT-TNNI3K, UBN2, CCDC18, TLCD4, RXFP2,
SCG2, CMTM8, GRIK5, CEACAM21, CMKLR2, PCDHA6, DCAF8L2, CRYGS, CDH12, OR4C16, ATP13A3, KCNRG, C1D, IFNE, CATSPERB, ZSCAN23, FSD2, SLC39A10, FAM25G, SELENOP, COX7A2, FIP1L1, FGL1, HTR1E, OR10A6,
ZNF92, ZNF561, ZDHHC2, GABRA6, GPR22, SAMSN1, CRLS1, CLCA1, DEFB107B, AFF1, FSBP, OR4A5, MMP13, OR4M1, PCDHA8, OR5I1, GMNC, OR5L2, OR1Q1, TAS2R40, POLR1H, CALHM5, PDE8B, OR10K1, LRRC2,
COL19A1, REP15, SOCS4, LURAP1L, DPF2, TRMT112, C1QBP, OR10J1, AKAP17A, VWA5B2, TRIM49C, TSPAN19, LRRIQ1, LUZP2, CEP97, TRIM49B, KCNJ13, LRCH4, PROX2, CACFD1, FAM47B, SPMIP8, PCDHGA5, PCDHB5, BMP2,
PPT1, EGLN2, ZMPSTE24, KRTAP13-4, PIN4, HIPK1, CROCC, WDPCP, PMS2, TAS2R10, PRR23D2, P2RY14, ZNG1E, H2AL3, ZBTB1, MROH9, CASP5, KRTAP27-1, FLYWCH1, ECM2, FAM110B, SLC38A6, TRMT5, GPR15, CCR2,
CRYM, MANEA, DMAP1, RERGL, FFAR2, VWA2, OR11H1, OR11H12, XKR3, ABCA9, ZNF705A, SERPINE3, IFI16, EHF, HDGF, NPVF, OR5H1, TMPRSS11E, CP, MEI4, FEM1C, PLCL2, KCNK2, SLC38A3, IRAG2,
KRTAP20-3, OR5D18, UBAP1L, RABGAP1L, RANBP3L, OR8I2, GPRC6A, VRK2, ADD3, FAABTP, HLA-DPA1, TSPO2, OR52J3, STOML3, TMPRSS4, KLRF1, COL28A1, PLEKHS1, OR8S1, CSRP1, OR5AC2, TRHDE, H2AC4, TRMU, OR8G5,
MUC20, OR4P4, MICAL1, CD1B, EPCIP, NAALAD2, WDR36, SLC15A5, NFATC4, INSL4, TBC1D8B, GRAMD2B, ASAH2, LPL, APOBEC1, AGO3, DEFB112, ADH7, DUS4L, OR51B6, WASHC4, GPRC5D, PCDHGA9, OLR1, LGALS9C,
MSR1, MEP1A, MS4A4E, EFCAB13, NSRP1, TNFRSF1B, MAT2B, EPB41L1, SULT1E1, BTLA, NPIPB12, GPR87, MRLN, OR2L2, POLR3G, KNL1, UBQLN2, PLK4, PTRH2, OR13C9, ANKEF1, STARD3NL, SLC19A3, RNF212B, RGMB,
DUSP28, SHOC2, MTX2, LMO3, OR52N4, HNRNPA1L3, LIX1L, MITF, PLEKHM2, DAB2, LMO7, ERBIN, REPIN1, SLC1A3, MAP9, NDUFV2, LHX8, MYH14, UBE3C, LEUTX, LAMB4, OR56B2, CALHM6, TNFSF13B, NEDD4L,
ABCE1, OR2L8, NUBPL, ALDH8A1, ZCRB1, CARD6, MOCS2, NREP, BMPER, OR6C76, PRPF38A, ANK2, SYS1, NFIB, TANK, CDC42SE2, PTTG2, OR6C6, RSL24D1, LRRFIP2, OR51M1, FKBP14, ANKRD30B, TLR3, PCDHB1,
IL13RA2, GJA9, CFAP299, PRH2, INO80B, APOL5, PCTP, DGUOK, KRT24, PLAC1, CAVIN4, MAGED2, MRPL54, STX19, LYG1, UBN1, SERPINB13, PREX2, TMEM212, OR14C36, ANKRD22, GPA33, KPLCE, PCDHGB6, LRTM3,
PLN, GUCA1C, P2RY13, OR6C68, BMP5, ZBTB33, SRI, RBL1, KIR2DL4, CREB5, MS4A1, PCDHGA1, LMOD2, SLCO1B1, OR6N1, UBASH3A, TPH2, SERINC2, ZBED11, MYL1, CCDC150, FASLG, ATAT1, DDX59-AS1, UGT1A10,
DMXL1, ODAM, OR9G9, HECTD2, KRTAP4-12, SUCLA2, OR7A17, WWTR1, SLITRK6, UGT2A1, IGFL2, TAS2R13, GALNT3, RPGRIP1L, OR4K5, OR5AN1, TAS2R7, CDH10, SMG8, CXCL10, OR1L6, RBM33-DT, CATSPERT, NELL2, LDHB,
PCDHA11, ZNF382, CRHBP, RBMS3, WDR76, SDCBP, ARHGAP11B, SCYGR4, PPDPFL, IFNA17, NUBP2, CRYBA1, GPR82, GRIA1, CCNDBP1, FCRLB, CHEK1, MYCT1, THEMIS, LYPLAL1, CFAP126, MAP2K5-DT, SLC40A1, EMB, SEMG1,
PXYLP1, PNKD, GSG1, MYOT, SGCD, PCDHA1, EPYC, MORF4L2, CD86, SMARCAL1, OR10K2, MACC1, BCAS4, AKNA, TMC3, OR4S1, RNASE9, FOXG1, ZNF484, LPA, RAB27B, MMP12, OR5D13, DNASE2B, MAB21L3,
BLID, PARD3, RAB3A, MRPS21, OR1J4, AKR1C4, SPNS1, ABT1, PDP2, DUSP19, RGS4, UGT2B15, EEF2KMT, OR9K2, PRPS1L1, SLC39A13-AS1, CSN1S1, KIR2DL3, OR8J3, ZNF678, ARTN, OR2T33, C1QTNF7, BUB1B-PAK6, KRTAP6-1,
PIF1, THSD4, EXOC1, TRPS1, OR10G4, IL1RAPL1, TNMD, SEC23B, WFDC9, MPP4, CD84, ABCB1, FBF1, LCE1F, PMPCB, OR10A7, XCL2, OR2L5, H2AP, MTRF1L, GNLY, DNAJC15, TMEM101, RRAS, DLX1,
AZGP1, AIMP2, ATP6V0A1, CD163L1, NME9, GRM3, TRIM77, PRODH, HSF2, RNF43, ZFHX3, OCM2, TBC1D22A, SPACA3, SNX31, ZCCHC4, KCNJ6, OR51V1, SLC39A8, NTMT2, ZNF621, OAS1, ZEB2, C5AR1, PSMC2,
EID1, PLPPR2, APLP2, ARHGEF33, SGK3, CTNNB1, SCOC, KASH5, PCDHGB7, OR5W2, LEPROT, CDH13, PITX2, KLHL10, SPRR2F, ZFP1, ZNF225, SPRR2B, DACT1, DHRS4L2, CARMIL3, NT5E, RMDN1, CPNE3, KGD4,
TYRO3, TRPC6, NXF2B, ABCG2, SLC10A5, GDAP1, TRPM8, NDST4, HIKESHI, POF1B, MPZL3, ZNF160, OR6C2, DKK1, ANTXR2, TFB2M, CNST, SMAD1, CCDC116, PIGT, ANKUB1, CDK16, PCDHB4, PCDHGA6, SMIM19,
OR2A42, LYRM7, CDC73, FIBIN, RSPH14, SLC9B2, MUC7, CFAP74, TMEM236, POU6F2, OR1A1, SPAG11A, TRIM64B, CPB1, BPIFB4, OR8H3, MYF5, DMD, TG, FYRD1, ZNF614, DNASE1L3, ADAM18, ATP5PO, SPINK13,
AMY2B, CUL4B, MLF1, DNAJB6, KRTAP22-1, GNAI3, FCF1, AREL1, GABRA2, ZNF536, SMNDC1, AASDHPPT, DAOA, SCNN1D, COBLL1, ARSK, SKIC3, TRIM59, SSU72L3, SSU72L5, KIF20B, MKRN2OS, ASDURF, GOPC, FXR1,
PSKH1, LRRC3, AFTPH, ANKRD1, LRRC17, SCCPDH, S1PR1, GJB1, TMEM260, KCTD3, ANGPTL7, OOSP2, CCP110, POLR2M, OR14J1, RTL9, SMIM20, CPA5, PIWIL3, FABP9, LILRB1, UTP15, AAR2, CSNK2A2IP, USP26,
TRIM51, CPA2, LINC02268, MSANTD3, ALG13, TAAR1, CAV2, OR10H3, CMTM7, DLC1, SPRR2E, FBXO22, RAB3GAP1, VIPR1, ARHGEF26, OR2G3, TESPA1, ZFHX4, ZNF286A, RNLS, RAB9B, LANCL2, MAT1A, ATF7IP2, PLGLB1,
PCDHA3, FAM229B, LYZ, CLDN12, TRAPPC3L, OR51L1, NPIPB11, KRT28, THSD1, MARCHF2, FAAH2, GSTA1, CLASRP, TFAP2B, OR4D10, DCSTAMP, GABRR3, GRWD1, DNM3, KIF2B, PCDHB8, DHRS9, NCAM1, IL1B, FAM156B,
OR5AK2, BCO2, GLIS3, UBXN4, BMP10, SMIM23, SPINK5, TRIM26, NECAP1, RADX, MRPL1, DYNAP, TBCEL, LINC02854, AGAP4, PAQR3, SLC37A3, ZNF681, MRPL48, LPAR4, FERRY3, MMRN1, SMARCA5, B3GNT6, LIX1,
RCOR3, OPTC, CNGB3, S100G, IL19, INSC, EPG5, IMPG2, DNAJC5B, CFHR3, PRR27, GLYATL1B, MTERF3, NECTIN3, BAZ1A, KRTAP6-2, PDHX, MON1B, GPD1L, GPR171, HMOX2, HAO1, FAM86B2, TFIP11, TMPRSS2,
HSFY2, SERTM2, ANKS4B, IFIT3, OR5M9, SATL1, ZNF711, DEFB105B, MAGEA9, CUBN, PP2D1, FAM209A, LRRN3, S100PBP, CADPS2, ACSM6, SCHIP1, LRRC69, SERPINF1, FETUB, PLA1A, TMEM125, TGFBR3, HLA-A, SCPPPQ1,
OR8H1, SGPP2, MYO1B, TENT2, CXCL6, ZNF547, LGALS3, OR1G1, ATP1B2, HTR3E, FGF12, MRPS35, PDPK1, SNX4, CLK4, CCNA1, CLEC9A, TRIM64, CYP1B1, RGS5, OR2J2, BASP1, STRIT1, PEX14, RGS18,
OR14A2, CFHR5, CPE, ZNG1F, RPS27A, LARS2, CSTL1, MCF2, TDO2, TLR8, PALD1, BMX, YJU2B, DDX20, PKNOX2, MPP2, LNC-LBCS, ZNF397, OR2A14, GIMAP5, MAGED1, LAMP5, OR8B3, PLEKHG1, TAS2R46,
AOC3, WFDC8, TGM5, SLC47A1, OR3A3, DPPA3, ROS1, OR2A5, RAB33B, ITGA6, MEOX1, CASP10, OR5P3, NSF, IHO1, RPLP1, CDC14A, LYRM1, OR51A4, RPL15, SMAD5, ATXN7L3B, LACTB, PTX3, MYH8,
PHC1, IL2, AGXT2, CLCN3, IFIT1B, ARL9, GNG2, IFNA7, NUP155, MARCKS, KRT20, PDE1A, SNRK, GDF10, DDX3X, RNF138, ZNF254, OLIG1, OSBPL10, AMY2A, AGPS, NFE2L2, IFI44, ERGIC2, MLIP,
CDK10, PSMD7, OR2B6, TAX1BP1, NYAP2, LRRN4, PCDHB9, VN1R2, MALRD1, CHST7, PMEL, BCL11A, RASGRF2, PCDHA9, PDE4DIP, PRKD1, YAE1, DKC1, ATF7IP, MGAM, GBP2, OR6C74, CCNB1IP1, OR2T35, BRMS1L,
TINAG, MNAT1, MFAP1, GTSF1, DEFB109B, ARHGEF2, COX7B, TMEM139, OR2M3, RIMBP2, SCN8A, PROCR, GJA1, TMEM209, LIN7B, DCPS, CENPW, MIER3, H1-4, HUS1, PCDHGA12, SEL1L, LARP1B, DDX3Y, JAKMIP2,
FBXL5, DRC8, LDHD, IFNA4, IFNA16, OR14K1, STK35, UGT1A7, SERPINA3, EFCAB11, TDP1, MTHFD2L, PLPPR3, EIF3B, METTL9, TRIM43B, CCDC70, TRAT1, HELQ, GPM6A, TTK, ADAM28, HMGCL, GTF2F2, SPINK1,
TSACC, PPP2R2B, SLC38A11, OR13A1, GLMN, SLC9C2, OR1L8, TCEANC2, PDGFRA, SLCO2B1, TNFRSF19, RPA3, BTBD8, MITD1, MRPL30, OR1S1, CD83, GJD3, FAR1, SEPTIN14, DOP1A, MOBP, TAS2R20, CYGB, FSTL5,
ICOS, MMP10, OR2F2, FANCG, SLC22A9, RHAG, OR52K1, TMEM106A, SERPINB8, AEN, KRTAP20-1, TAS2R5, SNURF, CASD1, MTURN, PM20D1, HSFY1, GLTPD2, TLR2, WDR26, VPS41, RD3L, MYRIP, OR2T1, CAP1,
STRADB, INSL5, SLC22A1, IFNA8, TLCD3B, SPRY3, ANKDD1B, SPDYA, SYT12, MGST1, PABIR1, BPIFA2, GOSR2, SSBP1, OR8K5, COA6, MRPL33, PECR, INPP4A, PAFAH1B1, EHD3, CAPN14, CRTAM, SUMO4, TSPAN13,
RNF181, MNT, LGSN, FOXD4L4, FOXD4L1, FOXD4L3, ZNF880, TEX12, SSX4, TMEM120B, SYTL5, IRAK1BP1, KRTAP19-5, METTL21C, MXD1, SAP30, TMPRSS11F, GPR149, MICA, SLC14A2, LAMA4, IQCF2, OR1L4, DSG1, TMPRSS7,
CTR9, PPP1R3C, TMSB15C, ABCA13, IL18, WDR3, ESD, TRIM55, RNASEL, KLHL4, TFAP2D, FBXO25, GALNT2, KRTDAP, DTWD2, CLRN1, PSMA6, FATE1, CFAP73, CABP5, AHSP, VSIG1, MED7, OR52E6, KIR3DL3,
TMEM186, VAPB, NDRG1, DGCR6L, NAPG, OR10A3, WTAP, IGBP1, PPFIBP1, OR5K2, SLC31A2, OR6C3, HTR2B, SPRY1, OR11H7, PSMB6, LCE6A, ZSWIM8, SMR3B, NLRP11, PTPRU, OR2F1, NPY4R2, ARGFX, PDK2,
UBE2A, UTP23, ZBTB40, KRTAP20-4, RFPL4A, VWA5A, CHMP4B, UBE2E3, AGXT, OR5L1, CDC20B, APOH, SAA4, ZNF275, OR6B1, CD226, SLC5A4, CRB1, KIR3DL2, IL36G, GLYAT, GNAL, CC2D2B, E2F5, OOSP1,
CEPT1, COPS6, RPL21, GOLGA8B, ARHGAP5, IL9R, STON1-GTF2A1L, OR2K2, PLA2G4A, SPC25, PCDHGB4, ASB15, TCTN2, CYBRD1, TRAK1, ENAM, OR1C1, VAMP7, ENTHD1, STPG2, TPH1, TUBAL3, DNPEP, DYRK2, PRDM7,
SETSIP, FGF13, TIMD4, ARMCX1, TUBB, OR5J2, OR51E1, PCDHB16, SLFN14, ZSCAN16, PIAS1, CMC2, IQCF1, SPECC1L, ZYG11B, CPA4, TAF11L11, PCNX4, GRID2, MRAP2, CUL1, DBF4B, LMNTD1, GNAT3, OPRPN,
MINAR1, CUZD1, GTF2I, VPS45, ANP32D, FCSK, ZKSCAN8, SOCS6, ISG20, KIAA0319, MYH10, ZNF431, ZBTB10, SPDYE8, LCE4A, KCTD6, IFT81, MMP8, NXNL2, MINDY2, FBXW10B, GEMIN2, SPX, DTX4, MNS1,
ZNF326, PLEKHF2, FAM24A, RB1CC1, DMAC1, TEX50, KIFC3, HTRA4, SLC25A15, RASAL2, DLK1, H2AC6, HNF1B, POLM, CEP41, IGSF5, SKAP2, H2BC18, DYTN, MORC1, COL14A1, LARP4, ANXA13, PLEKHG2, H2BC3,
POU6F1, FCRL3, EVI2B, ZKSCAN3, JCAD, GUCY1A1, CELF2, OR4C45, LNX1, REL, OR4K15, JADE2, MED12, PDXP, TRMT9B, HJV, SLITRK3, KAT14, OR4C11, SRPRB, SERTAD4, CYSLTR2, KAT5, SPDYE5, SPDYE21,
OR2A25, GRM5, HADH, TRIM42, YTHDC2, ZBTB42, PRMT1, ADAMTS19, KNG1, PURA, ODAPH, KCNJ1, NDP, XNDC1N, OR51B2, OR6A2, PAQR4, DIRAS3, PCDHA12, PPP1R9B, P2RY2, MAPT, ACSM3, PRKCB, AKNAD1,
CLCC1, NEIL1, PBX1, UGT3A1, SHQ1, CASP1, UGT2B7, RBL2, SMIM9, TMSB4X, PCYT1B, MTMR11, NUDT6, ZNF66, STX7, CAMK2B, ZNF613, UBR3, MT1F, GRXCR1, AKAP14, MYADML2, CIITA, SEMA3A, SCN1A,
GARIN4, SPARCL1, ABI3BP, ERBB2, NUP107, ARHGEF38, ASCL5, PRKAB2, GLT6D1, OR8G3, CEACAM18, ELP3, NIFK, SPATA45, FRK, MAPKAPK5, AXDND1, SIRT4, ATP2B4, LDHC, TAS2R50, RBMX2, ZNF608, CDKAL1, SERPINB10,
ZNF701, OR1D5, GADD45G, GNPDA2, ZNF771, UGT2A2, BNIP3L, TLR1, TLR6, CECR2, PCDHB12, PFDN1, DHRS11, FNDC7, TMEM165, A2ML1, TNPO1, ZC3H12B, ZC4H2, SLC16A1, RAB4B, PRAMEF13, SYMPK, DTWD1, FAM227B,
ITLN1, NSUN7, OTUD6A, MARS2, FOXN2, FKBP1C, FOLH1, VCF2, NDE1, MARF1, IL21, SCYGR10, RAPGEF2, EIF4A2, MTR, BPIFB2, NMBR, VTA1, PSMG4, ADA2, RAB2A, SIGLECL1, CFC1, MMP26, TMEM184C,
OR4E2, UBTFL1, FAM47E-STBD1, DTHD1, OR4C12, PCDHGB5, RGPD4, VXN, HIF1A, CXCL3, SECISBP2L, G6PC2, MON2, ITSN1, RBPJL, CD3E, LCN12, ADAMTS6, OLFML3, ADGRF5, OR52N5, SLC7A13, KCNIP1, MAP2K5, HBS1L,
HLA-G, COL5A2, MYPN, GLRB, DEFB131B, SMIM18, HELT, PDE11A, NSG2, ZNF445, CNTNAP2, GPHN, UCHL1, OR2AE1, ANO5, IQCB1, GPR174, SERPINA2, SOD3, CCL15, MOB4, GPAM, PPP3R2, ACKR4, ZNF572,
SMIM26, MRPL47, OR51T1, LRRC4C, MAST2, SLC7A8, NABP1, DCC, MAPK4, HSFX3, MOSMO, ARHGEF18, TPBG, TPSB2, APBA2, CCDC47, OVCH1, RGS9BP, GABPA, ATG4D, BLOC1S1, ATF6, PPP1R10, LYPD4, DMRTC2,
OR2T10, LYZL4, IQCJ, PRKAB1, KRT26, ARCN1, ZNF502, ERGIC1, ZNF99, OTX2, H2BC17, VN1R4, ENTREP1, HTATIP2, LPO, NT5C3B, PTH2R, CD9, SLC2A2, EIF3F, TMEM154, FGF16, OR4D11, BEND3, PWWP3A,
TXK, PXK, NCBP2L, CMKLR1, TNFRSF11B, OR10R2, ZNF138, NPL, OTOGL, CCDC182, ACLY, ODAD4, LGALS8, ABHD12B, RBBP6, SPINK7, HRH4, HDAC2, UGT1A8, GFI1B, RAD51AP1, PRSS16, SMC4, MYO16, BBX,
SMARCAD1, LIMK2, OXR1, OR5H2, STAMBPL1, CTSV, PSKH2, ZNF221, CLEC4G, CORO7-PAM16, ZNF546, UPB1, STRIP1, RAB19, GLIPR1L2, MDFIC, OR4D2, NUP35, ADAMTS4, IL23R, FAM169A, SAMD9L, CENPVL1, SERPINB11, TRIP4,
PCLAF, GDA, CBLL1, NRP2, TNFSF8, ERICH2, RAD50, SLX4IP, SPACA1, KCNJ16, LYZL1, GEN1, MUC13, ZNF728, IFNA1, CPAMD8, ANKRD20A1, SPAG16, VSTM2A, OMD, KRTAP19-6, RNF19A, OR4D6, RFC3, PTDSS1,
OPN5, ANKRA2, KRTAP3-2, CD36, EML4, MGMT, GHDC, TJAP1, YAP1, CMC4, DCDC2B, ZSWIM2, PDE6H, CARD16, LSM12, RIC8B, PHLPP2, GLRA3, FAM117B, PGBD1, MAPK6, SCYGR3, COX7A2L, C1QTNF2, TIMM8A,
SYCP2L, PPP2CB, VCAM1, HMGXB4, PHGDH, TLR4, RAB37, ST6GALNAC3, FUT8, OR4K17, CPNE2, ARHGEF9, GPR107, TMEM39A, POGLUT1, ASXL1, C1QTNF9, HIVEP2, NPSR1, RGL4, PCYOX1, FAF2, OVGP1, UPK3A, RAB30,
ZNF735, BPI, FCAR, SCARB1, CCDC185, PCF11, CFAP221, CLCA2, RFXAP, FABP12, OAZ3, MRPL9, OBI1, PKIG, ANKRD34C, OR2A2, CRCP, FABP4, KCNF1, TAGLN3, IL4, SLC4A9, ASB11, CDADC1, VEGFD,
GPR137B, SCYGR5, DEFB105A, TAS2R9, EIF2S3, TRIM38, ADGRF4, NOBOX, FLG2, MEF2A, SEC24A, CMBL, OR13G1, ALDH1L2, CXCL13, NAALADL2, RGS20, CETP, KLRC4, KCTD18, UGT2B10, MUC15, SGTB, OR10P1, KLRC3,
TP63, OR4A47, EEF1A1, CXCL8, SIL1, PRKAR2B, VN1R5, LRRC37A3, HSD3B2, ATAD5, HOXA11, SLC52A1, NANOS1, KCNH7, STK17A, HLA-B, PSD4, NPM1, CNGA2, KRT7, AP4S1, LAMB1, EFCAB5, EIF1, COG3,
ARHGAP19, ZXDB, PDXDC1, PIAS2, GK5, CDH6, OR5AL1, SUPT20HL1, FAM184A, OR13C8, PCDHGA10, IGSF23, ZC3H12D, RAB21, CCDC66, KLHL38, IMPG1, LONP2, KLHL41, CHAF1A, RAB36, ALDH1B1, RFESD, AOC2, FBXO40,
IL2RA, LRGUK, GPR33, SRBD1, LEKR1, LRIT3, PHTF2, KDM4F, TXNDC9, GPRIN3, ITFG1, P2RY12, CNTN6, LOC100996750, CDR2L, HLA-DQA1, DNAJC19, FZD6, BRCA2, PCDHB3, COMMD4, PPM1E, MGST3, SRFBP1, CACNA1F,
H3-3A, GJE1, MAP2K4, CCL2, POM121L12, ATF3, CD300LG, GUF1, YIPF7, FBXO27, MS4A3, NXF2, HEPH, ZNF549, NAA35, OR5AR1, LACTBL1, NRXN1, PTN, MRGPRX4, NOS1AP, ATP6V0D2, VWC2L, RTF1, CD69,
ACSF3, PRB3, CHGB, OR6C1, TRIM61, H2BW2, GSTA5, GABRR2, CCDC81, CSTPP1, SPMIP11, SPDL1, GYPB, FAM43A, CALB1, SERPINA9, THAP9, SPATS2L, ITFG2, TAFA1, SULF1, IFNA14, CRYGC, CDX4, OR6X1,
EFCAB7, ELAPOR1, ABCG1, OR13D1, EMID1, TLK1, BSPRY, ARHGAP42, OVCH2, WNT8A, AVIL, FES, NINJ2, ZNF462, MAP3K4, ZC2HC1B, CRTAC1, NEK1, OR5T1, OR2T2, ALAS2, FLG, EPC2, NUP133, KRTAP19-1,
SPINT2, SYT17, TRIM68, NOPCHAP1, CYLC1, SLC4A1, TMC1, AADAC, CAPN8, SUDS3, IARS1, PPBP, OR13F1, ZNF551, CLCN5, CCRL2, APOBEC4, HFE, TP53I3, EZHIP, KIFAP3, CFI, CYP4Z1, PPP1R12B, HOXD4,
CKAP2, ABCF1, GPR34, TNIP3, CCDC160, CHRNA9, TMPRSS11A, ABCC1, ENTPD5, BBOF1, GZMK, SLC35F4, ZDHHC22, CHIC1, TAS2R41, GOLGA8S, GOLGA8F, OR5H14, ODF4, IL9, BCAS2, CRYBG1, GOLGA7, OR10AG1, TNIP1,
AACS, FXYD1, GSTO1, TTR, MOGAT2, TRO, OR13C2, BPY2C, NXPE4, MORN5, CD37, SERPINB12, PCDHGA11, EPC1, TSPAN7, FEZF2, CARD18, GID8, NR0B2, OR2C3, OR2T12, FMC1-LUC7L2, ZNF383, VKORC1L1, NME7,
DSG3, DDHD2, OR4C15, TAF11L14, AHCY, RTL1, IYD, DDC, UGT8, CACYBP, RETREG2, KRTAP2-2, RMDN2, USP25, ASB12, GDPD4, HS6ST3, LGALS3BP, COL4A2, DEFB131A, FCGR2A, EXOSC10, COMMD10, DHX38, CLVS2,
PCDHGB3, ZNF317, RAB18, OSTC, PAMR1, METTL17, UBLCP1, GKN2, MMAA, KRTAP4-3, CTAGE15, OR6C75, FASTKD1, ARL17B, OOSP4A, AP3S1, ATG12, GPHB5, TAS2R8, PPARD, DCTN6, MINDY4B, SLC44A5, RNF13, SLC35F6,
CENPA, FRMD4A, NUDT9, LY86, KRTAP9-2, MSH4, HLA-DOB, PHOX2B, SEC23A, PHF24, HSBP1, PAX9, ZNF212, MAD1L1, SMARCA2, ALPK3, OR51S1, ETFRF1, DNAI7, CDKN1B, TRIM37, OR5B12, PRAMEF1, PRAMEF2, M6PR,
OR51A2, CD2, PLAT, ASB14, OR4C13, OR6N2, CDCA4, SAXO4, ZNF813, ITGB1, PRAMEF6, COMMD5, TARS1, PRELID3A, MAGEB18, MRPS18C, NEBL, CFHR4, SLC35F2, RAB39A, NIPSNAP3B, TAS2R4, FBXL7, CBLIF, WWP1,
ACSS3, CFAP47, TTC29, SRR, PRKCSH, TMEM174, ARL14EPL, VPS72, DCAF11, OR52E8, ERCC6L2, MYLK4, FUT5, CCDC91, CDH18, MBIP, CLIP4, KCNS3, POLH, XPO5, RBM7, SLC4A4, PLET1, ZNF738, TRAPPC8,
RPP14, HTD2, CCDC61, BICRAL, MPEG1, GAR1, NEO1, SERPINB3, ZNF155, SPDYE18, NFKB1, DCLRE1B, TCERG1, SWT1, USP44, LPP, FSCN3, IFT122, SPRR4, IL36B, MXRA8, OR4F29, OR4F21, OR4F16, LNP1,
TOMM70, XG, KRTAP17-1, ARMCX3, TRPA1, TRPC7, PKN2, CREB3L1, TPO, LILRA2, TSHR, LRRC66, WDR11, DCTPP1, CAPN1, CCDC22, GNAO1, PPT2, DDI1, DEFB114, BAG3, SEMA6D, ATIC, TMEM170B, GPR141,
HEXD, UMODL1, TRIM48, SLC10A4, ZNF596, RNF133, MINDY1, PRUNE1, FILIP1L, CTXN3, SNTN, ZNF93, HEY2, PRNP, MUC22, PRXL2A, CCDC191, RXFP1, ZNF623, OTP, RALGPS1, TRAK2, OR9G4, ABHD13, DUSP13B,
CCDC60, KIF3B, IGFN1, CCDC198, GPX6, FAM171B, POU2F1, MFSD11, AP5M1, FOXN3, LRRC3B, COASY, FBXO38, MANBA, OR2T8, TAF8, CCND3, PENK, TMOD1, C2CD2L, ADH1B, AP3S2, ANTXRL, DOC2A, NPIPA5,
ZNF85, ABCA4, VN1R1, GARS1, ANKRD6, BCAT1, IGIP, MYSM1, GNG10, FCRL4, LYRM9, ZNF664, UNC80, MTAP, VLDLR, METAP1, GCG, UGT2A3, POTEB, CCL11, HOMER2, PABPC5, PDLIM5, KRTAP19-3, OR11G2,
TSNAX, PI3, KDM2B, OR10A2, LEAP2, MYH15, PARP15, TDG, UQCC6, NTNG2, TRIM22, ECPAS, CXCR1, SEC16B, OR8B8, ABCC11, BCL2L2, CCDC196, AGPAT4, HTR3A, CLEC3A, KRTAP4-9, UFL1, ZNF207, CHL1,
KRT12, SUGCT, CTIF, ZNF324, OARD1, HSPA2, RAP1B, TARM1, TSPAN3, ARL6, AGPAT1, CTNNBL1, SLC16A4, KRTAP7-1, LRRC70, SNCAIP, ARHGAP28, TSGA13, SACK1B, RASD2, KBTBD11, C1GALT1C1, TUNAR, CHPF2, ALG2,
SEC61B, UBE2NL, SPATA7, OR1L1, NEK5, NANOG, FTCDNL1, MCM5, ACVR1B, LDLRAD3, POLI, CAPZA2, LUC7L, MAGEB16, ORAI1, TMEM178A, KRT32, NOP9, UPF3A, COL4A5, INSIG1, SLCO1C1, RCSD1, MECR, RERG,
PHF3, MGA, MSANTD3-TMEFF1, NANOS3, SLC13A1, NXPE2, DEFB118, NSG1, PARP11, TRIT1, CLEC4C, GPR21, ACADS, GLRA2, KLRC4-KLRK1, SCAND3, ABCB5, NDRG4, SEC24D, DEFB134, PCK1, CDKL1, TTC14, AKAP4, CEP15,
PTPN22, PPP3CA, OR56B4, CASP14, SEMA4F, PCDHB7, PSMA3, P3H2, LETMD1, LGALS13, HINT3, KIF7, DR1, CACHD1, PI15, MRPL10, LRRC46, MS4A5, LGALS12, CSMD2, USP20, A2M, NTM, VPS52, RPS18,
ATP10B, RHOD, PGAM4, PDE3A, CFAP206, SEPTIN2, NCK2, ZFAND2B, OR8D1, GUCY2F, THG1L, MTFR1, DCBLD1, CAPNS2, TMEM63C, PPP2R1A, OR5M3, RNASE6, CFTR, KRTAP1-5, BORCS7, IL12RB2, EXD2, HOXC11, EFR3A,
TGFB2, ETNK1, CCT6A, PSPH, SDHC, IFNA13, SLC25A46, AGTR2, ABHD4, MMD2, JAM2, TRNAU1AP, PDCD2, OR13H1, PCSK9, SIKE1, MPC1L, ACOD1, NR1H4, MAP4K4, PRKCI, SPMIP3, LRP12, L3MBTL1, EXT2

Link: https://ncbi.nlm.nih.gov/gene/5452
